Organism: Homo sapiens
Source: miEAA, miRTarBase mature

microRNAs (17):
- hsa-miR-1468-3p
- hsa-miR-19a-3p
- hsa-miR-19b-3p
- hsa-miR-26b-5p
- hsa-miR-3150a-5p
- hsa-miR-3150b-5p
- hsa-miR-3160-5p
- hsa-miR-4775
- hsa-miR-503-5p
- hsa-miR-548aj-5p
- hsa-miR-548aw
- hsa-miR-548f-5p
- hsa-miR-548g-5p
- hsa-miR-548x-5p
- hsa-miR-552-5p
- hsa-miR-576-3p
- hsa-miR-590-3p

microRNA set: TNFRSF11A
